Dasatinib
Homo sapiens, DSigDB

Evidence: kinase inhibitor profiling, Kinome Scan panel

Targets (82):
- ABL1 (ABL proto-oncogene 1, non-receptor tyrosine kinase): Kd 0.046 nM; Kd 0.037 nM; Kd 890.0 nM; Kd 0.025 nM
- ABL2 (ABL proto-oncogene 2, non-receptor tyrosine kinase): Kd 0.17 nM
- ACVR1 (activin A receptor type 1): Kd 620.0 nM
- ACVR1B (activin A receptor type 1B): Kd 330.0 nM
- ACVR2A (activin A receptor type 2A): Kd 210.0 nM
- ACVR2B (activin A receptor type 2B): Kd 570.0 nM
- ACVRL1 (activin A receptor like type 1): Kd 460.0 nM
- BLK (BLK proto-oncogene, Src family tyrosine kinase): Kd 0.21 nM
- BMPR1B (bone morphogenetic protein receptor type 1B): Kd 53.0 nM
- BMX (BMX non-receptor tyrosine kinase): Kd 1.4 nM
- BRAF (B-Raf proto-oncogene, serine/threonine kinase): Kd 570.0 nM; Kd 500.0 nM
- BTK (Bruton tyrosine kinase): Kd 1.4 nM
- COQ8A (coenzyme Q8A): Kd 190.0 nM
- CSF1R (colony stimulating factor 1 receptor): Kd 0.58 nM
- CSK (C-terminal Src kinase): Kd 1.0 nM
- DDR1 (discoidin domain receptor tyrosine kinase 1): Kd 0.69 nM
- DDR2 (discoidin domain receptor tyrosine kinase 2): Kd 3.2 nM
- EGFR (epidermal growth factor receptor): Kd 170.0 nM; Kd 79.0 nM; Kd 320.0 nM; Kd 120.0 nM
- EPHA1 (EPH receptor A1): Kd 4.1 nM
- EPHA2 (EPH receptor A2): Kd 0.85 nM
- EPHA3 (EPH receptor A3): Kd 0.093 nM
- EPHA4 (EPH receptor A4): Kd 1.2 nM
- EPHA5 (EPH receptor A5): Kd 0.24 nM
- EPHA8 (EPH receptor A8): Kd 0.24 nM
- EPHB1 (EPH receptor B1): Kd 0.45 nM
- EPHB2 (EPH receptor B2): Kd 0.39 nM
- EPHB3 (EPH receptor B3): Kd 6.9 nM
- EPHB4 (EPH receptor B4): Kd 0.34 nM
- EPHB6 (EPH receptor B6): Kd 0.039 nM
- ERBB3 (erb-b2 receptor tyrosine kinase 3): Kd 18.0 nM
- ERBB4 (erb-b2 receptor tyrosine kinase 4): Kd 55.0 nM
- FGR (FGR proto-oncogene, Src family tyrosine kinase): Kd 0.5 nM
- FRK (fyn related Src family tyrosine kinase): Kd 0.31 nM
- FYN (FYN proto-oncogene, Src family tyrosine kinase): Kd 0.79 nM
- GAK (cyclin G associated kinase): Kd 2.6 nM
- HCK (HCK proto-oncogene, Src family tyrosine kinase): Kd 0.35 nM
- JAK2 (Janus kinase 2): Kd 1000.0 nM
- JAK3 (Janus kinase 3): Kd 640.0 nM
- KIT (KIT proto-oncogene, receptor tyrosine kinase): Kd 0.81 nM; Kd 2.7 nM; Kd 0.57 nM; Kd 0.66 nM
- LCK (LCK proto-oncogene, Src family tyrosine kinase): Kd 0.2 nM
- LIMK1 (LIM domain kinase 1): Kd 570.0 nM
- LIMK2 (LIM domain kinase 2): Kd 86.0 nM
- LYN (LYN proto-oncogene, Src family tyrosine kinase): Kd 0.57 nM
- MAP2K1 (mitogen-activated protein kinase kinase 1): Kd 1000.0 nM
- MAP2K5 (mitogen-activated protein kinase kinase 5): Kd 3.3 nM
- MAP3K19 (mitogen-activated protein kinase kinase kinase 19): Kd 79.0 nM
- MAP3K2 (mitogen-activated protein kinase kinase kinase 2): Kd 140.0 nM
- MAP3K20 (mitogen-activated protein kinase kinase kinase 20): Kd 45.0 nM
- MAP3K3 (mitogen-activated protein kinase kinase kinase 3): Kd 280.0 nM
- MAP3K4 (mitogen-activated protein kinase kinase kinase 4): Kd 310.0 nM
- MAP4K1 (mitogen-activated protein kinase kinase kinase kinase 1): Kd 980.0 nM
- MAP4K3 (mitogen-activated protein kinase kinase kinase kinase 3): Kd 640.0 nM
- MAP4K5 (mitogen-activated protein kinase kinase kinase kinase 5): Kd 45.0 nM
- MAPK11 (mitogen-activated protein kinase 11): Kd 410.0 nM
- MAPK14 (mitogen-activated protein kinase 14): Kd 27.0 nM
- MINK1 (misshapen like kinase 1): Kd 430.0 nM
- NEK11 (NIMA related kinase 11): Kd 470.0 nM
- NLK (nemo like kinase): Kd 260.0 nM
- PDGFRA (platelet derived growth factor receptor alpha): Kd 0.47 nM
- PDGFRB (platelet derived growth factor receptor beta): Kd 0.63 nM
- PKMYT1 (protein kinase, membrane associated tyrosine/threonine 1): Kd 130.0 nM
- PTK6 (protein tyrosine kinase 6): Kd 7.8 nM
- RAF1 (Raf-1 proto-oncogene, serine/threonine kinase): Kd 570.0 nM
- RET (ret proto-oncogene): Kd 730.0 nM; Kd 390.0 nM
- RIPK2 (receptor interacting serine/threonine kinase 2): Kd 31.0 nM
- SIK1 (salt inducible kinase 1): Kd 3.9 nM
- SIK2 (salt inducible kinase 2): Kd 6.4 nM
- SIK3 (SIK family kinase 3): Kd 28.0 nM
- SLK (STE20 like kinase): Kd 720.0 nM
- SRC (SRC proto-oncogene, non-receptor tyrosine kinase): Kd 0.21 nM
- SRMS (src-related kinase lacking C-terminal regulatory tyrosine and N-terminal myristylation sites): Kd 13.0 nM
- STK35 (serine/threonine kinase 35): Kd 770.0 nM
- STK36 (serine/threonine kinase 36): Kd 210.0 nM
- TEC (tec protein tyrosine kinase): Kd 13.0 nM
- TESK1 (testis associated actin remodelling kinase 1): Kd 33.0 nM
- TGFBR1 (transforming growth factor beta receptor 1): Kd 230.0 nM
- TNK2 (tyrosine kinase non receptor 2): Kd 5.6 nM
- TNNI3K (TNNI3 interacting kinase): Kd 11.0 nM
- TXK (TXK tyrosine kinase): Kd 2.1 nM
- TYK2 (tyrosine kinase 2): Kd 110.0 nM
- WEE2 (WEE2 oocyte meiosis inhibiting kinase): Kd 200.0 nM
- YES1 (YES proto-oncogene 1, Src family tyrosine kinase): Kd 0.3 nM
